CCR4-NOT core complex
Mus musculus, Gene Ontology annotations

The core of the CCR4-NOT complex. In Saccharomyces the CCR4-NOT core complex comprises Ccr4p, Caf1p, Caf40p, Caf130p, Not1p, Not2p, Not3p, Not4p, and Not5p.

Identifier: GO:0030015
Parent terms: is a intracellular protein-containing complex; part of CCR4-NOT complex
Aspect: cellular component
Evidence codes: IBA biological aspect of ancestor; IEA electronic annotation

Genes annotated directly (6):
- Cnot8 (CCR4-NOT transcription complex, subunit 8): part of, IBA
- Cnot7 (CCR4-NOT transcription complex, subunit 7): part of, IBA
- Cnot9 (CCR4-NOT transcription complex, subunit 9): part of, IBA
- Cnot1 (CCR4-NOT transcription complex, subunit 1): part of, IEA; IBA
- Cnot3 (CCR4-NOT transcription complex, subunit 3): part of, IEA; IBA
- Cnot2 (CCR4-NOT transcription complex, subunit 2): part of, IEA; IBA
